Organism: Macaca mulatta
Source: Gene Ontology annotations
Aspect: biological process
Evidence codes: IEA electronic annotation

Genes annotated directly: involved in, IEA (4):
- ACVR1 (activin A receptor type 1)
- SLIT2 (slit guidance ligand 2)
- ACVRL1 (activin A receptor like type 1)
- KDR (kinase insert domain receptor)

Further genes annotated to more specific terms (98):
FUZ BMP7 BCL10 TIE1 EPHA2 CCDC39 SOX17 SFRP2 PHACTR4 RYR2 TGFBR2 GATA3 DEAF1 RALA SEMA4C DNAAF1 LGR4 ASB2 MEGF8 PRICKLE1 NOTCH1 FGF2 VANGL2 FGF10 VEGFA
PAX2 NKX3-1 NOTCH2 TBX20 TRAF6 MESP1 DVL1 NOG HS3ST3A1 OSR1 WNT11 SIX1 NKX2-1 DLL4 CSMD1 IHH PKD2 LOC114673061 CTNNB1 GDF2 MTSS1 GRHL3 WNK4 DNAAF19 VASP
ENG TGFB1 PLXNB2 LRP2 PKD1 BMP4 FOXH1 PAX8 SMO GREM1 FOLR1 APLNR MKS1 MTHFD1 DVL2 TBX2 MET KDM2B SOX9 MTHFD1L A0A1D5QGH4 PERP DLL1 COL4A1 TGFB2
NRARP HES1 F7HJH1 FOXD1 PAK1 CTSH PTCH1 CTSZ IRX2 KLHL3 FGF1 ZIC3 EDNRA SEMA3E LHX1 IRX3 KIF26B HES5 GATA4 NPHP3 RBPJ IRX1 WT1

GO term: epithelial tube morphogenesis
The process in which the anatomical structures of a tube are generated and organized from an epithelium. Epithelial tubes transport gases, liquids and cells from one site to another and form the basic structure of many organs and tissues, with tube shape and organization varying from the single-celled excretory organ in Caenorhabditis elegans to the branching trees of the mammalian kidney and insect tracheal system.
Identifier: GO:0060562
Parent terms: is a morphogenesis of an epithelium; is a tube morphogenesis
Child terms with annotated genes: embryonic heart tube morphogenesis (28); branching morphogenesis of an epithelial tube (36); mammary gland duct morphogenesis (4); endothelial tube morphogenesis (4); renal tubule morphogenesis (30); otic vesicle morphogenesis (1); metanephric tubule morphogenesis (5); epithelial tube formation (32); nephric duct morphogenesis (4)
